Organism: Rattus norvegicus
Source: miEAA, miRBase Seed family mature

microRNAs (1):
- rno-miR-672-3p

microRNA set: CACACAG
